MTHFD2 (Homo sapiens): relations recorded in curated interaction databases

MTHFD2 interacts with AARS2 (BioGRID) [PMID 34079125]; ABHD11 (BioGRID) [PMID 31536960]; ACAA1 (IntAct/BioGRID) [PMID 26186194, 28514442]; ACADL (IntAct/BioGRID) [PMID 28514442, 33961781]; AK2 (BioGRID) [PMID 31536960]; AK4 (BioGRID) [PMID 31536960]; ANLN (BioGRID) [PMID 31586073]; ARHGAP27 (BioGRID) [PMID 26496610]; ATXN3 (BioGRID) [PMID 29111377]; AUH (BioGRID) [PMID 32877691]; BRD8 (BioGRID) [PMID 31753913]; C1QBP (BioGRID) [PMID 32877691]; C2orf73 (BioGRID) [PMID 33961781]; CALD1 (BioGRID) [PMID 35271311]; CCP110 (IntAct) [PMID 35709258]; CFTR (IntAct) [PMID 36012204]; CLEC16A (BioGRID) [PMID 36538041]; CLIC1 (BioGRID) [PMID 26344197]; CLPP (BioGRID) [PMID 31056398, 32628020]; COX8A (BioGRID) [PMID 34079125]; CS (BioGRID) [PMID 34079125]; CUL3 (IntAct/BioGRID) [PMID 21145461]; DAPK1 (IntAct/BioGRID) [PMID 29513927]; DHX29 (BioGRID) [PMID 22939629]; DHX40 (BioGRID) [PMID 22939629].
MTHFD2 interacts with DLD (IntAct/BioGRID) [PMID 29128334]; DUSP13A (BioGRID) [PMID 27432908]; DUSP13B (BioGRID) [PMID 27432908]; ELAVL1 (BioGRID) [PMID 19322201]; FZR1 (BioGRID) [PMID 33306668]; GATD3 (BioGRID) [PMID 32877691]; GCC1 (BioGRID) [PMID 22939629]; HCCS (BioGRID) [PMID 31536960]; HEATR3 (BioGRID) [PMID 35271311]; HRAS (IntAct/BioGRID) [PMID 28514442, 34591612, 34591642]; HSCB (IntAct/BioGRID) [PMID 28380382]; HSPA8 (BioGRID) [PMID 32687490]; HSPD1 (IntAct/BioGRID) [PMID 29568061]; HUWE1 (BioGRID) [PMID 25147182]; KIF14 (BioGRID) [PMID 31586073]; LAMTOR2 (BioGRID) [PMID 31536960]; LCK (BioGRID) [PMID 36736316]; LMNA (BioGRID) [PMID 24623722]; LRRK2 (IntAct) [PMID 24725412, 31046837]; LYPLA1 (BioGRID) [PMID 31536960]; MAB21L2 (IntAct/BioGRID) [PMID 30833792]; MACROD1 (BioGRID) [PMID 33961781]; MAPKAPK2 (BioGRID) [PMID 33961781]; MCC (IntAct) [PMID 17353931]; MCCC1 (BioGRID) [PMID 35831314].
MTHFD2 interacts with MCUR1 (BioGRID) [PMID 32877691]; MDH2 (BioGRID) [PMID 32877691]; METTL17 (BioGRID) [PMID 32877691]; MGST3 (IntAct) [PMID 29568061]; MICOS10 (BioGRID) [PMID 22114354]; MRM1 (BioGRID) [PMID 29568061]; MSRB2 (BioGRID) [PMID 31536960]; MTG2 (BioGRID) [PMID 32877691]; MTHFD2L (IntAct/BioGRID) [PMID 28514442, 33961781]; MTIF2 (BioGRID) [PMID 32877691]; MTRES1 (BioGRID) [PMID 32877691]; MYC (BioGRID) [PMID 35013218]; MYCN (BioGRID) [PMID 35013218]; MYH9 (BioGRID) [PMID 35271311]; NAGK (IntAct/BioGRID) [PMID 21516116, 25416956, 32296183]; NFATC1 (BioGRID) [PMID 27637333]; NFATC2 (BioGRID) [PMID 27637333]; NMRAL1 (BioGRID) [PMID 31796584]; NRAS (IntAct) [PMID 34591642]; NRP1 (BioGRID) [PMID 34709727]; PARP3 (IntAct/BioGRID) [PMID 17353931]; PDHA1 (BioGRID) [PMID 34079125]; PDK1 (IntAct/BioGRID) [PMID 29568061]; PEBP1 (BioGRID) [PMID 31536960]; PHB1 (BioGRID) [PMID 27025967].
MTHFD2 interacts with PHGDH (BioGRID) [PMID 35271311]; PLEKHA4 (BioGRID) [PMID 31091453]; PMPCB (BioGRID) [PMID 32877691]; PRDX5 (BioGRID) [PMID 31536960]; PREP (BioGRID) [PMID 35831314]; PRKN (BioGRID) [PMID 32929329]; PSMD13 (IntAct/BioGRID) [PMID 17353931]; PTEN (BioGRID) [PMID 26561776]; PTGR2 (BioGRID) [PMID 35831314]; RER1 (BioGRID) [PMID 35271311]; RFX5 (BioGRID) [PMID 35831314]; RHOG (BioGRID) [PMID 31871319]; RNF113A (BioGRID) [PMID 35819319]; SCFD1 (BioGRID) [PMID 35831314]; SLC16A11 (IntAct) [PMID 28666119]; SNAI1 (BioGRID) [PMID 29331416]; SNUPN (BioGRID) [PMID 35831314]; SRP9 (IntAct/BioGRID) [PMID 28514442, 33961781]; SSBP1 (BioGRID) [PMID 32877691]; TFCP2 (IntAct/BioGRID) [PMID 28514442, 33961781]; TLK2 (IntAct) [PMID 33323470]; TMEM70 (BioGRID) [PMID 32877691]; TRIM67 (BioGRID) [PMID 36215168]; TRMT61B (IntAct/BioGRID) [PMID 29568061]; TSFM (BioGRID) [PMID 32877691].
MTHFD2 interacts with TUFM (BioGRID) [PMID 32877691]; TXNDC12 (BioGRID) [PMID 31536960]; UBP1 (IntAct/BioGRID) [PMID 28514442, 33961781]; UBQLN2 (BioGRID) [PMID 30442662]; UFL1 (BioGRID) [PMID 32807901]; ZRANB1 (BioGRID) [PMID 35944360].